# regulation of cardiac muscle cell proliferation

Organism: Mus musculus
Source: Gene Ontology annotations
Aspect: biological process
Evidence codes: IDA direct assay; IEA electronic annotation; IGI genetic interaction; IMP mutant phenotype; ISO sequence orthology

Any process that modulates the frequency, rate or extent of cardiac muscle cell proliferation.

Genes annotated directly (11):
- Bmpr1a (bone morphogenetic protein receptor, type 1A): involved in, IMP PMID:15073157
- Mir133a-1 (microRNA 133a-1): acts upstream of or within, IMP (regulates cardiac muscle cell proliferation) PMID:19015276
- Mapk11 (mitogen-activated protein kinase 11): acts upstream of or within, IGI with Mapk14 PMID:21768366 | involved in, IEA
- Fgf20 (fibroblast growth factor 20): acts upstream of or within, IGI with Foxp1 PMID:20713518
- Gata4 (GATA binding protein 4): acts upstream of or within, IMP PMID:15902305
- Nkx2-5 (NK2 homeobox 5): acts upstream of or within, IDA PMID:20713518
- Dyrk1a (dual-specificity tyrosine phosphorylation regulated kinase 1a): involved in, ISO
- Mir133a-2 (microRNA 133a-2): acts upstream of or within, IMP (regulates cardiac muscle cell proliferation) PMID:19015276
- Tgfbr1 (transforming growth factor, beta receptor I): involved in, IMP PMID:18718461
- Mapk14 (mitogen-activated protein kinase 14): involved in, IEA
- Foxp1 (forkhead box P1): acts upstream of or within, IGI with Fgf20 PMID:20713518; IMP (regulates cardiac muscle cell proliferation) PMID:20713518

Further genes annotated to more specific terms (44):
Cxadr, Nrg1, Tbx2, Ccnd2, Mir1a-1, Ccnb1, Cited2, Bmp10, Rbpj, Gja1, Fgf2, Tgfbr2, Hdac2, Tbx20, Cdk20, Tbx5, Jarid2, Mapk1, Vgll4, Notch1, Pten, Tgfbr3, Gli1, Ncam1, Cdk1,
Kcnk2, Apc, Fgfr1, Nog, Sav1, Mir1a-2, Zfpm2, Gata6, Yap1, Pim1, Tbx1, Hey2, Wnt2, Fgfr2, Erbb4, Fgf9, Mef2c, Rbp4, Trp73

Identifier: GO:0060043
Synonyms: regulation of heart muscle cell proliferation
Parent terms: is a regulation of cell population proliferation; is a regulation of cardiac muscle tissue growth
Regulates: regulates cardiac muscle cell proliferation
Child terms with annotated genes: negative regulation of cardiac muscle cell proliferation (18); positive regulation of cardiac muscle cell proliferation (31)
